ajmaline
Homo sapiens, DSigDB

Evidence: PubChem bioassay activity

Targets (1):
- ABCB1 (ATP binding cassette subfamily B member 1)
